Organism: Bradyrhizobium diazoefficiens USDA 110
Source: iModulonDB, dataset modulome
Method: independent component analysis of an RNA expression compendium
Expression variance explained: 0.29%

Member genes:
- blr3357
- blr3352
- bsl3676
- blr3350
- blr3351
- blr3355
- blr3356
- bll3347
- bll3348
- bll3346
- blr3353
- bsl2015
- blr3358
- blr3354
- blr3349

iModulon: bll3348 iModulon
Regulator: bll3348
Function: Amino acid transportation
Category: Amino acid
